# riboflavin biosynthetic process

Organism: Danio rerio
Source: Gene Ontology annotations
Aspect: biological process
Evidence codes: IEA electronic annotation

The chemical reactions and pathways resulting in the formation of riboflavin (vitamin B2), the precursor for the coenzymes flavin mononucleotide (FMN) and flavin adenine dinucleotide (FAD).

Genes annotated directly (1):
- rfk (riboflavin kinase): involved in, IEA

Identifier: GO:0009231
Synonyms: riboflavin anabolism; riboflavin biosynthesis; riboflavin formation; riboflavin synthesis; vitamin B2 biosynthesis; vitamin B2 biosynthetic process
Parent terms: is a riboflavin metabolic process; is a water-soluble vitamin biosynthetic process; is a flavin-containing compound biosynthetic process
